Extrinsic apoptosis drivers, FerrDb: gene and evidence
Organism: Homo sapiens

PPP1CA: GOBP: positive regulation of extrinsic apoptotic signaling pathway [PPP1CA promotes Extrinsic-apoptosis; go]
TNFSF14: GOBP: positive regulation of extrinsic apoptotic signaling pathway [TNFSF14 promotes Extrinsic-apoptosis; go]
TNFSF12: GOBP: positive regulation of extrinsic apoptotic signaling pathway [TNFSF12 promotes Extrinsic-apoptosis; go]
HTRA2: GOBP: positive regulation of extrinsic apoptotic signaling pathway [HTRA2 promotes Extrinsic-apoptosis; go]
APP: GOBP: positive regulation of extrinsic apoptotic signaling pathway [APP promotes Extrinsic-apoptosis; go]
PPP2R1B: GOBP: positive regulation of extrinsic apoptotic signaling pathway [PPP2R1B promotes Extrinsic-apoptosis; go]
INHBA: GOBP: positive regulation of extrinsic apoptotic signaling pathway [INHBA promotes Extrinsic-apoptosis; go]
TNFSF10: GOBP: positive regulation of extrinsic apoptotic signaling pathway [TNFSF10 promotes Extrinsic-apoptosis; go]
CTNNA1: GOBP: positive regulation of extrinsic apoptotic signaling pathway [CTNNA1 promotes Extrinsic-apoptosis; go]
AGT: GOBP: positive regulation of extrinsic apoptotic signaling pathway [AGT promotes Extrinsic-apoptosis; go]
